Organism: Homo sapiens
Source: Harmonizome dataset GO Biological Process Annotations 2015
Set type: biological process

Genes (10):
CSF1, PRKCA, CASP8, FADD, LIF, PF4, IL34, RB1, RIPK1, ID2

Gene list: positive regulation of macrophage differentiation
Any process that activates or increases the frequency, rate or extent of macrophage differentiation. (Gene Ontology, GO_0045651)
Link: http://amigo.geneontology.org/amigo/term/GO:0045651
